Organism: Homo sapiens
Source: Enrichr library DisGeNET
Set type: genes associated with a disease
Resource: https://www.disgenet.org

Genes (45):
- SEPTIN9
- ATR (ATR checkpoint kinase)
- CHD7 (chromodomain helicase DNA binding protein 7)
- CHRNG (cholinergic receptor nicotinic gamma subunit)
- CHST14 (carbohydrate sulfotransferase 14)
- EDNRA (endothelin receptor type A)
- EFNB1 (ephrin B1)
- FGFR2 (fibroblast growth factor receptor 2)
- FGFR3 (fibroblast growth factor receptor 3)
- FLI1 (Fli-1 proto-oncogene, ETS transcription factor)
- FLNA (filamin A)
- GDF3 (growth differentiation factor 3)
- GDF6 (growth differentiation factor 6)
- GNAS (GNAS complex locus)
- H19 (H19 imprinted maternally expressed transcript)
- HRAS (HRas proto-oncogene, GTPase)
- IGF2 (insulin like growth factor 2)
- KCNJ2 (potassium inwardly rectifying channel subfamily J member 2)
- KCNQ1OT1 (KCNQ1 opposite strand/antisense transcript 1)
- KRAS (KRas proto-oncogene, GTPase)
- MEOX1 (mesenchyme homeobox 1)
- MYCN (MYCN proto-oncogene, bHLH transcription factor)
- MYH8 (myosin heavy chain 8)
- NBAS (NBAS subunit of NRZ tethering complex)
- NRAS (NRAS proto-oncogene, GTPase)
- NTRK2 (neurotrophic receptor tyrosine kinase 2)
- OFD1 (OFD1 centriole and centriolar satellite protein)
- PIEZO2 (piezo type mechanosensitive ion channel component 2)
- PIK3CA (phosphatidylinositol-4,5-bisphosphate 3-kinase catalytic subunit alpha)
- PORCN (porcupine O-acyltransferase)
- PPP2R1A (protein phosphatase 2 scaffold subunit Aalpha)
- SALL4 (spalt like transcription factor 4)
- SEMA3E (semaphorin 3E)
- SIN3A (SIN3 transcription regulator family member A)
- SLC12A6 (solute carrier family 12 member 6)
- SMO (smoothened, frizzled class receptor)
- SMS (spermine synthase)
- SON (SON DNA and RNA binding protein)
- SOX5 (SRY-box transcription factor 5)
- SP7 (Sp7 transcription factor)
- TCF12 (transcription factor 12)
- TWIST1 (twist family bHLH transcription factor 1)
- USP9X (ubiquitin specific peptidase 9 X-linked)
- ZIC1 (Zic family zinc finger 1)
- ZIC3 (Zic family zinc finger 3)

Gene set: Facial asymmetry
